Gene list: GOBP_CELLULAR_RESPONSE_TO_EXOGENOUS_DSRNA
Species: Mus musculus
Database: MSigDB 2026.2.Mm, GO biological process
Description: cellular response to exogenous dsRNA
Exact source: GO:0071360

Members (19):
Oas1c Zc3hav1 Camp Zcchc3 Mul1 Dhx9 Rigi Cgas Sting1 Oas1e Oas1a Pqbp1 Oas1d Oas1f Mavs Tlr3 Oas1h Ifih1 Oas3
